ULK2 (unc-51 like autophagy activating kinase 2)
Homo sapiens, KEA3, HIPPIE library

Content: binding partners from HIPPIE

Interacting proteins (53):
AASDHPPT SETDB1 IRF1 RB1CC1 CBX6 PLK1 GLRX3 WDR26 FLNA ULK1 OBSL1 IPO9 CLNS1A HBS1L POLA2 PRKAB1 GABARAP SNW1 ULK2 ATG13 PRKAB2 HNRNPA2B1 DBN1 WDR6 MAPK3
PRKAA2 YWHAH ATG101 PPP5C MAP1LC3B PRKAA1 LNX1 CKAP4 DIXDC1 PRKAG2 GABARAPL2 GLDC MTA2 KIF11 NASP PRKAG1 CDC37 PPP2R2D CSNK1D LUC7L2 CREB1 WIPI2 ZNF32 SQSTM1 SSBP3
GABARAPL1 PPP2R1B PYCR3
